Organism: Drosophila melanogaster
Source: Gene Ontology annotations
Aspect: biological process
Evidence codes: IDA direct assay; IEA electronic annotation; IMP mutant phenotype; ISS sequence or structural similarity

Genes annotated directly (7):
- CG11590 (uncharacterized protein): involved in, IEA
- Ctr1B (Copper transporter 1B): involved in, IMP PMID:15833915
- MTF-1: involved in, IMP PMID:12505988; IMP PMID:15833915
- MtnA (Metallothionein A): involved in, IDA PMID:16716195; ISS PMID:21870250
- MtnB (Metallothionein B): involved in, IDA PMID:16716195; ISS PMID:21870250
- MtnC (Metallothionein C): involved in, IDA PMID:16716195; ISS PMID:21870250
- MtnD (Metallothionein D): involved in, IDA PMID:16716195; ISS PMID:21870250

Further genes annotated to more specific terms (35):
- AnxB11 (Annexin B11)
- bsk (basket)
- Camta (Calmodulin-binding transcription activator)
- Catsup (Catecholamines up)
- CG10505 (uncharacterized protein)
- Cyp6g1 (Cytochrome P450 6g1)
- Fer1HCH (Ferritin 1 heavy chain homologue)
- Fer2LCH (Ferritin 2 light chain homologue)
- fh (frataxin)
- Gclc (Glutamate-cysteine ligase catalytic subunit)
- Grx1 (Glutaredoxin 1)
- hep (hemipterous)
- Hmt-1
- Klf15 (Kruppel-like factor 15)
- List (Lithium-inducible SLC6 transporter)
- lncRNA:CR44138 (long non-coding RNA:CR44138)
- Mekk1 (Mekk1)
- MtnE (Metallothionein E)
- p38a (p38a MAP kinase)
- p38b (p38b MAP kinase)
- pHCl-2 (pH-sensitive chloride channel 2)
- rl (rolled)
- Stim (Stromal interaction molecule)
- TotA (Turandot A)
- Zip42C.1 (Zinc/iron regulated transporter-related protein 42C.1)
- Zip42C.2 (Zinc/iron regulated transporter-related protein 42C.2)
- Zip71B (Zinc/iron regulated transporter-related protein 71B)
- Zip89B (Zinc/iron regulated transporter-related protein 89B)
- Zip99C (Zinc/iron regulated transporter-related protein 99C)
- ZnT33D (Zinc transporter 33D)
- ZnT35C (Zinc transporter 35C)
- ZnT41F (Zinc transporter 41F)
- ZnT63C (Zinc transporter 63C)
- ZnT77C (Zinc transporter 77C)
- ZnT86D (Zinc transporter 86D)

GO term: response to metal ion
Any process that results in a change in state or activity of a cell or an organism (in terms of movement, secretion, enzyme production, gene expression, etc.) as a result of a metal ion stimulus.
Identifier: GO:0010038
Synonyms: response to metal
Parent terms: is a response to chemical
Child terms with annotated genes: response to iron ion (3); response to zinc ion (15); response to lithium ion (1); response to silver ion (2); response to cadmium ion (8); response to copper ion (6); response to mercury ion (3); response to calcium ion (3); cellular response to metal ion (9); stress response to metal ion (16)
